Organism: Homo sapiens
Source: Harmonizome dataset CTD Gene-Chemical Interactions
Set type: chemical
Association: gene-chemical associations by manual literature curation
Measurement: association by literature curation

Genes (108):
ABCB1, ABCC2, ABCC3, ABCG2, AFP, AKT1, ALB, ALPL, BAX, BCL2, BCL2L1, CADM1, CASP3, CASP7, CASP9, CAT, CCL2, CCL7, CCN2, CCNA2, CCNB1, CCNE1, CDC37, CDK2, CDK4,
CDKN1A, CDKN1B, CDKN2A, CEBPA, CEBPB, CMAS, CPS1, CXCL1, CXCL10, CXCL12, CXCL2, CXCR4, CYP1A1, CYP1A2, CYP2E1, DHODH, DLK1, E2F1, E2F3, E2F4, EGF, EGFR, ERBB2, FOS, FTH1,
G6PC1, GGT1, GJA1, GSR, GSTP1, HRAS, IFNA1, IFNA2, IFNG, IKBKB, IL10, IL12B, IL1B, IL5, IL6, JUN, KIT, KRT19, LEP, MAPK8, MATN2, MDM2, MKI67, MT1A, MYC,
NAT1, NAT2, NFKB1, NFKBIB, NOS2, NR1I2, PCNA, PKM, PSMD10, PTEN, PTGS2, RAC1, RB1, RELA, SIRT1, SMAD2, SMAD3, SOD1, SOD2, SST, ST3GAL5, STAT3, TGFB1, THY1, TNF,
TP53, UGT1A9, VCAM1, VEGFA, XDH, XPC, ZEB1, ZEB2

Gene set: 2-Acetylaminofluorene
Link: http://ctdbase.org/detail.go?type=chem&acc=D015073
